cellular response to decreased oxygen levels (GO:0036294)
Homo sapiens, miEAA, GO Annotations indirect mature

microRNAs (62):
- hsa-let-7b-5p
- hsa-miR-1267
- hsa-miR-128-3p
- hsa-miR-145-5p
- hsa-miR-146b-3p
- hsa-miR-155-5p
- hsa-miR-181a-5p
- hsa-miR-181b-5p
- hsa-miR-181c-5p
- hsa-miR-181d-5p
- hsa-miR-203a-3p
- hsa-miR-214-3p
- hsa-miR-25-3p
- hsa-miR-26a-5p
- hsa-miR-27a-3p
- hsa-miR-27b-3p
- hsa-miR-29a-3p
- hsa-miR-29c-5p
- hsa-miR-30a-5p
- hsa-miR-30b-5p
- hsa-miR-30c-5p
- hsa-miR-30d-5p
- hsa-miR-30e-5p
- hsa-miR-3173-5p
- hsa-miR-32-5p
- hsa-miR-335-5p
- hsa-miR-342-3p
- hsa-miR-34a-3p
- hsa-miR-3616-5p
- hsa-miR-3617-3p
- hsa-miR-3619-5p
- hsa-miR-363-3p
- hsa-miR-367-3p
- hsa-miR-374a-5p
- hsa-miR-377-3p
- hsa-miR-377-5p
- hsa-miR-382-3p
- hsa-miR-409-3p
- hsa-miR-412-3p
- hsa-miR-4289
- hsa-miR-4291
- hsa-miR-4633-5p
- hsa-miR-4635
- hsa-miR-4670-3p
- hsa-miR-4795-5p
- hsa-miR-487a-3p
- hsa-miR-487b-3p
- hsa-miR-491-3p
- hsa-miR-510-3p
- hsa-miR-550a-5p
- hsa-miR-5589-3p
- hsa-miR-561-3p
- hsa-miR-573
- hsa-miR-607
- hsa-miR-6799-3p
- hsa-miR-761
- hsa-miR-7976
- hsa-miR-874-3p
- hsa-miR-9-5p
- hsa-miR-922
- hsa-miR-92a-3p
- hsa-miR-92b-3p
